microRNA set: DNA-(apurinic or apyrimidinic site) endonuclease activity (GO:0003906)
Species: Mus musculus
Database: miEAA, GO Annotations indirect mature

microRNAs (16):
- mmu-let-7a-5p
- mmu-miR-1195
- mmu-miR-1199-5p
- mmu-miR-196a-5p
- mmu-miR-1b-5p
- mmu-miR-3082-5p
- mmu-miR-3089-5p
- mmu-miR-33-5p
- mmu-miR-466b-3p
- mmu-miR-466c-3p
- mmu-miR-466m-3p
- mmu-miR-466o-3p
- mmu-miR-466p-3p
- mmu-miR-5135
- mmu-miR-759
- mmu-miR-876-5p
